microRNA set: GO0061003 positive regulation of dendritic spine morphogenesis
Species: Rattus norvegicus
Database: miEAA, miRWalk GO mature

microRNAs (1):
rno-miR-494-3p
